Organism: Gallus gallus
Source: Gene Ontology annotations
Aspect: biological process
Evidence codes: IEA electronic annotation

Genes annotated directly (1):
- TAF10 (TATA-box binding protein associated factor 10): involved in, IEA

GO term: SAGA complex assembly
The aggregation, arrangement and bonding together of a set of components to form a SAGA complex, a SAGA-type histone acetyltransferase complex that contains Spt8 (in budding yeast) or a homolog thereof.
Identifier: GO:0036285
Synonyms: SAGA complex formation
Parent terms: is a protein-containing complex assembly
